GO term: DNA repair
Species: Sus scrofa
Database: Gene Ontology annotations
Description: The process of restoring DNA after damage. Genomes are subject to damage by chemical and physical agents in the environment (e.g. UV and ionizing radiations, chemical mutagens, fungal and bacterial toxins, etc.) and by free radicals or alkylating agents endogenously generated in metabolism. DNA is also damaged because of errors during its replication. A variety of different DNA repair pathways have been reported that include direct reversal, base excision repair, nucleotide excision repair, photoreactivation, bypass, double-strand break repair pathway, and mismatch repair pathway.
Identifier: GO:0006281
Parent terms: is a DNA metabolic process; is a DNA damage response
Child terms with annotated genes: single strand break repair (11); recombinational repair (92); DNA synthesis involved in DNA repair (12); base-excision repair (42); nucleotide-excision repair (43); mismatch repair (20); double-strand break repair (167); DNA alkylation repair (7); interstrand cross-link repair (33); mitochondrial DNA repair (4); DNA replication proofreading (3); UV-damage excision repair (10); protein-DNA covalent cross-linking repair (8)
Aspect: biological process
Evidence codes: IBA biological aspect of ancestor; IEA electronic annotation; ISS sequence or structural similarity

Genes annotated directly (1):
- VCP (valosin containing protein): involved in, ISS

Genes annotated directly: involved in, IEA (142):
UPF1, RPA1, BRCA1, A0A8W4FNM0, A0A8W4F6M0, EEPD1, ADPRS, A0A8W4FPC2, NME3, BACH1, POLH, ZNF668, RAD51B, RAD52, NEIL1, RBBP8, BRCC3, WRN, NABP2, XRCC2, HINFP, RRM1, MUS81, NOP53, KMT5C,
CENPS, EME2, LIG4, RAD51C, HUS1, RPA2, TRIM28, A0A5G2R5Q3, RPA3, NPM1, POLM, ERCC1, A0A8W4FDG2, MMS19, NEIL2, UVRAG, INIP, A0A5G2R788, A0A8W4FG58, WRNIP1, CHD1L, SLX1A, SPRTN, A0A5G2QJ65, ZBTB1,
DNTT, UBE2T, PSME4, A0A5G2RD02, POLE, PRKDC, OGG1, MSH6, RTEL1, ATM, RAD51, HPF1, ALKBH1, DMAP1, PNKP, RAD50, RECQL, EME1, A0A8W4FG25, POLN, FANCM, NBN, MSH3, TDP1, RAD17,
TREX1, DMC1, FMR1, LIG1, NSMCE1, A0A8W4FLX7, A0A8W4F7F2, A0A8W4FH15, ALKBH2, MSH2, APEX1, UNG, RFC1, A0A8W4FAP3, PIF1, CHEK1, CHRNA4, XPA, BRIP1, RFFL, POLL, SUPT16H, A0A8W4FBK5, GTF2H2C, A0A8W4FHZ5,
FANCI, POLK, FBH1, RECQL5, BRCA2, POLB, MUTYH, CENPX, XRCC3, A0A8W4FN76, A0A5G2QYA5, EXO1, REV3L, PARP1, SLX4, A0A5G2QVR3, A0A8W4FP87, FANCD2, A0A5G2QRS4, A0A8W4F6J9, REV1, UIMC1, APEX2, POLI, NABP1,
RAD18, ERCC4, NEIL3, INTS3, NTHL1, MCPH1, DCLRE1A, SMARCA5, FAN1, MBD4, PARP2, APLF, HMCES, BLM, KIF22, REXO4, LIG3

Genes annotated directly: involved in, IBA; IEA (6):
- UBE2A (ubiquitin conjugating enzyme E2 A)
- RFC3 (replication factor C subunit 3)
- PWWP3A (PWWP domain containing 3A, DNA repair factor)
- DOT1L (DOT1 like histone lysine methyltransferase)
- ZRANB3 (zinc finger RANBP2-type containing 3)
- FANCL (FA complementation group L)

Genes annotated directly: involved in, IBA (19):
ATRIP BARD1 EP400 ERCC6L FEN1 HLTF MAD2L2 RAD1 RFC2 RFC4 RMI2 RNF4 TIMELESS TOP3A TOP3B TTF2 USP3 USP45 WDHD1

Genes annotated directly: involved in, IEA; IBA (7):
- DDB2 (damage specific DNA binding protein 2)
- RAD9A (RAD9 checkpoint clamp component A)
- ALKBH3 (alkB homolog 3, alpha-ketoglutarate dependent dioxygenase)
- MGMT (O-6-methylguanine-DNA methyltransferase)
- RAD9B (RAD9 checkpoint clamp component B)
- INO80 (INO80 complex ATPase subunit)
- NSMCE4A (NSE4 homolog A, SMC5-SMC6 complex component)

Further genes annotated to more specific terms (176):
RNF8, NSMCE2, RAD51AP1, PLK1, CDC7, C1H14orf39, TEX264, HELQ, FIGNL1, TONSL, SPIDR, EYA3, NEURL4, MCM5, EXD2, XRCC1, DNA2, RAD54L, GTF2H5, MCM7, ZGRF1, FANCB, ZFYVE26, FAAP100, CUL4B,
CHEK2, GTF2H3, POLD3, GTF2H1, CDKN2D, MSH5, PSMD14, PALB2, FAM111B, USP7, XPC, RAD23B, SIRT6, MLH1, HUWE1, DCLRE1B, A0A8W4F847, FANCA, RAD54B, FANCF, POLD1, ERCC6L2, MLH3, SMC6, SWSAP1,
GEN1, BABAM1, CETN2, HTATSF1, MEIOB, ERCC2, ZMYND8, ASCC3, GINS4, MBTD1, ERCC5, ERCC3, MPND, SYCP1, ERCC8, COMMD1, SPATA22, RFWD3, TOPBP1, GTF2H4, SMC5, ASTE1, SMARCAD1, MRE11, RMI1,
ACTR5, BRME1, FANCG, XRCC6, TP53BP1, UVSSA, XAB2, FANCC, SETD2, MCM8, ZCWPW1, ANKLE1, UBE2V2, HMGB1, CDCA5, RAD23A, RBX1, TDG, SAMHD1, A0A8D0NER3, HELLS, NIPBL, ATR, HSF2BP, MC1R,
RNF138, RNF169, SETX, WDR48, MTA1, MEIOC, CDC45, APTX, SEM1, USP9X, A0A287BQB1, MPG, CSNK2A1, POLQ, VCPIP1, RHNO1, EYA1, SWI5, ABRAXAS1, FANCE, FAM111A, MCM9, SMARCAL1, PRPF19, A0A5G2QS04,
BABAM2, HMGB2, SMCHD1, RECQL4, PMS2, MNAT1, HMGA2, SFR1, POLR2I, ZBTB7A, RNASEH2A, TP53, ZSWIM7, POLG, GINS2, MMS22L, MGME1, GGN, PARP9, TNP1, SMUG1, FTO, POLA1, PMS1, PAXX,
PCNA, H2AC25, PARP3, POLD4, HROB, XRCC5, MSH4, FAAP24, FIRRM, FAAP20, MCM3, NHEJ1, REC8, A0A8W4FGL5, RAD21, RNF168, BRD9, BIVM, EXO5, DTX3L, USP47, OTUD4, TRIP13, DCLRE1C, AP5S1,
KAT5
